# Rhizomelic chondrodysplasia punctata type 3

Organism: Homo sapiens
Source: Enrichr library Rare Diseases AutoRIF ARCHS4 Predictions
Set type: genes associated with a disease
Resource: https://amp.pharm.mssm.edu/geneshot/

Genes (200):
ABCA2, ADAM22, ADGRB2, ADORA1, AGAP1, AK5, AKAP11, ANK2, APLP1, APP, ARHGAP21, ARPP19, ASPNAT, ATP1A3, ATP2B2, ATP2B3, ATP8A1, ATP9A, B3GAT1, BCAS1, BCL2L2, BRSK1, BSN, BTBD3, CADM3,
CADM4, CALM1, CAMK2A, CAMK2N1, CARNS1, CDC50A, CHADL, CHN1, CLASP2, CLCN4, CLDND1, CLIP3, CLSTN3, CNDP1, CNP, CNTN1, CNTNAP4, COBL, CPLX2, DAAM2, DBNDD2, DIP2B, DIRAS2, DLG2, DLG4,
DLGAP1, DNAJB2, DNAJC6, DNM1, DNM3, DOCK3, DST, DYNC1H1, DYNC1LI2, DYNLL2, EDIL3, EFR3A, EPB41L1, ERMN, FA2H, FAIM2, FAM131B, FAM163B, FAM168A, FAM168B, FBXL16, FGF1, FMNL2, GABRA1, GAS7,
GNAO1, GPR158, GPR37, GPRC5B, GRIN1, GTF2IP4, HAPLN2, HCN2, HIPK2, HPCAL4, IDS, KCNA1, KCNA2, KCNC1, KCNJ10, KCNJ9, KCNQ2, KIF1A, KIF1B, KIF5A, LANCL1, LGI3, LMTK1, LONRF2, LPAR1,
LYNX1, MAG, MAP1A, MAP6D1, MAP7, MAPK8IP1, MBNL2, MBP, MOBP, MOG, MTURN, MYRF, NAPB, NCDN, NCKAP1, NCS1, NDFIP1, NDRG2, NDRG4, NFASC, NPTX1, OPALIN, PACSIN1, PAFAH1B1, PANK3,
PAQR6, PHYHIP, PJA2, PKP4, PLEKHB1, PLEKHH1, PNMA8B, PPP2R2C, PPP3R1, PREPL, PRKCE, PRR18, PSD3, PTPN11, PTPRD, QDPR, QKI, RAB6B, RAPGEF4, RAPGEF5, RASGRF1, RIMS3, RP5-1187M17.10, RTN4, SCAMP5,
SCRN1, SECISBP2L, SEPTIN4, SEPTIN8, SHTN1, SLAIN1, SLC12A5, SLC17A7, SLC1A2, SLC22A17, SLC5A11, SLC6A17, SLC8A2, SLCO1A2, SNAP25, SNAP91, SORT1, SPOCK1, SPOCK3, SPTAN1, SPTBN1, SPTBN4, STRN, STX1B, STXBP1,
SULT4A1, SV2B, SYN1, SYN2, SYP, SYT1, SYT11, TEF, TMEM144, TMEM151A, TMEM151B, TMEM235, TMOD2, TPPP, TRIM2, TTLL7, TTYH2, TUBB4A, UGT8, UNC13A, VSNL1, WDFY3, YWHAG, ZFYVE9, ZNF365
